Disease: ectodermal dysplasia 11B
Species: Danio rerio
Database: Alliance of Genome Resources disease annotations
Description: A hypohidrotic ectodermal dysplasia that has material basis in homozygous or compound heterozygous mutation in the EDARADD gene on chromosome 1q42-q43.
Identifier: DOID:0111654
Synonyms: ECTD11B; ectodermal dysplasia 11B, hypohidrotic/hair/tooth type, autosomal recessive
Parent terms: is a autosomal recessive disease; is a hypohidrotic ectodermal dysplasia
Evidence codes: IEA electronic annotation

Associated genes (1):
- edaradd (EDAR associated via death domain): implicated via orthology, IEA based on EDARADD (Hsa)
